Phenotype: Abnormal circulating alpha-fetoprotein concentration
Species: Homo sapiens
Database: Human Phenotype Ontology gene annotations
Description: Any deviation from the normal concentration of alpha-fetoprotein in the blood circulation.
Identifier: HP:0045056
Synonyms: Abnormal alpha-fetoprotein level
Parent terms: is a Abnormal circulating protein concentration
Child terms with annotated genes: Elevated circulating alpha-fetoprotein concentration (27); Decreased circulating alpha-fetoprotein concentration (1)

Genes with this phenotype in their diseases (1):
- PKHD1 (PKHD1 ciliary IPT domain containing fibrocystin/polyductin): Caroli disease (ORPHA:53035)

Further genes annotated to more specific terms (27):
AFP ATM BCL10 CTNNB1 DGUOK EARS2 FAH FGFR3 FLI1 FOCAD KIF12 KIT MAD2L2 MET MPV17 NGLY1 NR1H4 PEX6 PIGN PIK3R5 PKD2 PNKP RNF168 SETX SLC25A13
STK11 ZBTB20
